microRNA set: LMTK3
Species: Homo sapiens
Database: miEAA, TransmiR Transcription factors precursor

microRNAs (16):
hsa-mir-10396a, hsa-mir-1322, hsa-mir-27b, hsa-mir-23b, hsa-mir-24-1, hsa-mir-2278, hsa-mir-4786, hsa-mir-4727, hsa-mir-588, hsa-mir-339, hsa-mir-8078, hsa-mir-3648-2, hsa-mir-663a, hsa-mir-3192, hsa-mir-6081, hsa-mir-4782
